Eleusine indica: curated Gene Ontology annotations
Source: UniProt-GOA
Evidence codes: ISS sequence or structural similarity

GTPase activity (molecular function, GO:0003924)
- TUBA1 (Tubulin alpha-1 chain): enables, ISS
- TUBA2 (Tubulin alpha-2 chain): enables, ISS
- TUBA3 (Tubulin alpha-3 chain): enables, ISS
